Cell type: Muscle cells, Bladder
Species: Homo sapiens
Database: singleCellBase
Papers: Single-cell RNA sequencing reveals the tumor microenvironment and facilitates strategic choices to circumvent treatment failure in a chemorefractory bladder cancer patient
Tissue: Bladder

Markers, PMID 32460812 (5):
LMOD1 NR2F2 TPPP3 CRYAB MYH11
